# regulation of dolichyl monophosphate biosynthetic process

Organism: Saccharomyces cerevisiae S288C
Source: Gene Ontology annotations
Aspect: biological process
Evidence codes: IGI genetic interaction; IMP mutant phenotype

Any process that modulates the frequency, rate or extent of dolichol biosynthesis. Dolichol biosynthesis consists of the chemical reactions and pathways resulting in the formation of dolichols, any 2,3-dihydropolyprenol derived from four or more linked isoprene units.

Genes annotated directly (1):
- RSP5 (NEDD4 family E3 ubiquitin-protein ligase): involved in, IGI with MGA2 PMID:18771750; IGI with SPT23 PMID:18771750; IMP PMID:18771750

Identifier: GO:0010794
Parent terms: is a regulation of phospholipid biosynthetic process
Regulates: regulates dolichyl monophosphate biosynthetic process
